Lower eyelid coloboma
Homo sapiens, Human Phenotype Ontology gene annotations

A short discontinuity of the margin of the lower eyelid.

Identifier: HP:0000652
Synonyms: Cleft lower eyelid; Coloboma of lower eyelid; Full thickness defect of the lower eyelid; Lower lid coloboma; Notched lower eyelid
Parent terms: is a Eyelid coloboma

Genes with this phenotype in their diseases (10):
- EDNRA (endothelin receptor type A): mandibulofacial dysostosis with alopecia (OMIM:616367, 1/4)
- KCTD1 (potassium channel tetramerization domain containing 1): scalp-ear-nipple syndrome (OMIM:181270, 1/17)
- POLR1A (RNA polymerase I subunit A): acrofacial dysostosis Cincinnati type (OMIM:616462, 1/3)
- POLR1B (RNA polymerase I subunit B): Treacher Collins syndrome 4 (OMIM:618939, 3/6)
- POLR1C (RNA polymerase I and III subunit C): Treacher Collins syndrome 3 (OMIM:248390, 2/3)
- POLR1D (RNA polymerase I and III subunit D): Treacher Collins syndrome 2 (OMIM:613717, 3/8)
- RIPK4 (receptor interacting serine/threonine kinase 4): Bartsocas-Papas syndrome 1 (OMIM:263650, 2/3)
- SF3B4 (splicing factor 3b subunit 4): Nager syndrome (ORPHA:245, frequent); Nager acrofacial dysostosis (OMIM:154400)
- TCOF1 (treacle ribosome biogenesis factor 1): Treacher Collins syndrome 1 (OMIM:154500, 4/4)
- TXNL4A (thioredoxin like 4A): choanal atresia-hearing loss-cardiac defects-craniofacial dysmorphism syndrome (OMIM:608572, 12/14)
